Compound: 3,4-METHYLENEDIOXYMETHAMPHETAMINE
Species: Homo sapiens
Database: DGIdb

Targets (11):
- SLC18A2 (solute carrier family 18 member A2): TTD
- HTR2A (5-hydroxytryptamine receptor 2A): TTD
- SLC6A2 (solute carrier family 6 member 2): TTD
- HTR2C (5-hydroxytryptamine receptor 2C): TTD
- OPRM1 (opioid receptor mu 1): PharmGKB
- CYP2D6 (cytochrome P450 family 2 subfamily D member 6 (gene/pseudogene)): PharmGKB
- CYP2B6 (cytochrome P450 family 2 subfamily B member 6): PharmGKB
- CYP2C19 (cytochrome P450 family 2 subfamily C member 19): PharmGKB
- HTR2B (5-hydroxytryptamine receptor 2B): TTD
- SLC6A3 (solute carrier family 6 member 3): TTD
- SLC6A4 (solute carrier family 6 member 4): TTD
